# glucan biosynthetic process

Organism: Schizosaccharomyces pombe
Source: Gene Ontology annotations
Aspect: biological process
Evidence codes: IMP mutant phenotype

The chemical reactions and pathways resulting in the formation of glucans, polysaccharides consisting only of glucose residues.

Shown not to apply (1):
- cfr1 (CHS5-like protein Cfr1): involved in, IMP PMID:16598689

Further genes annotated to more specific terms (23):
gas1 smi1 mok13 bgs1 gas5 SPOM_SPBP23A10.11C aah3 mug9 bgs4 mok14 gas4 ags1 gas2 bgs3 chr4 aah1 SPOM_SPAC23H3.11C SPOM_SPBC19C7.04C knh1 ghs2 bgs2 mok12 mok11

Identifier: GO:0009250
Synonyms: glucan anabolism; glucan biosynthesis; glucan formation; glucan synthesis
Parent terms: is a polysaccharide biosynthetic process; is a glucan metabolic process
Child terms with annotated genes: alpha-glucan biosynthetic process (7); beta-glucan biosynthetic process (16)
